Organism: Rattus norvegicus
Source: Gene Ontology annotations
Aspect: molecular function
Evidence codes: IBA biological aspect of ancestor; IDA direct assay; IEA electronic annotation; ISO sequence orthology

Genes annotated directly (1):
- Hprt1: enables, IDA PMID:6206848; IEA; IBA; ISO

Shown not to apply (1):
- Prtfdc1 (phosphoribosyl transferase domain containing 1): enables, ISO

GO term: hypoxanthine phosphoribosyltransferase activity
Catalysis of the reaction: IMP + diphosphate = hypoxanthine + 5-phospho-alpha-D-ribose 1-diphosphate.
Identifier: GO:0004422
Parent terms: is a purine phosphoribosyltransferase activity
